# Prostate_Wang06_30genes

Organism: Homo sapiens
Source: GeneSigDB
Tissue: Prostate
Study organism: Human
Platform: affy_U133Plus2
Source paper: PMID 16751804, Table11

Table 1. Expression of genes that significantly increased in LNCaP cells in response to R1881 and FSK

Genes (21):
- RRP12 (ribosomal RNA processing 12 homolog)
- INSIG1 (insulin induced gene 1)
- SPCS3 (signal peptidase complex subunit 3)
- BMPR1B (bone morphogenetic protein receptor type 1B)
- DYNLL2 (dynein light chain LC8-type 2)
- KLK2 (kallikrein related peptidase 2)
- KLK3 (kallikrein related peptidase 3)
- ACSL3 (acyl-CoA synthetase long chain family member 3)
- MED28 (mediator complex subunit 28)
- MAP7 (microtubule associated protein 7)
- TMEM50A (transmembrane protein 50A)
- ELK4 (ETS transcription factor ELK4)
- NGLY1 (N-glycanase 1)
- EVI5 (ecotropic viral integration site 5)
- AL121833.1
- FADS1 (fatty acid desaturase 1)
- CAMKK2 (calcium/calmodulin dependent protein kinase kinase 2)
- CRLS1 (cardiolipin synthase 1)
- HMGCR (3-hydroxy-3-methylglutaryl-CoA reductase)
- GNAI3 (G protein subunit alpha i3)
- TRGC2 (T cell receptor gamma constant 2)
